Organism: Homo sapiens
Source: DSigDB
Evidence: text mining of abstracts

Genes named with it (1):
- RHO (rhodopsin): PMID 19733652, 21345987, 20385230, 23055666, 20933604

Compound: Betaxolol hydrochloride
